microRNA set: UUGGCAA
Species: Rattus norvegicus
Database: miEAA, miRBase Seed family mature

microRNAs (1):
rno-miR-182
